Ureaplasma parvum serovar 3 str. ATCC 27815: curated Gene Ontology annotations
Source: UniProt-GOA
Evidence codes: ISS sequence or structural similarity

glycine-tRNA ligase activity (molecular function, GO:0004820)
- glyQS (Glycine--tRNA ligase): enables, ISS

protein dimerization activity (molecular function, GO:0046983)
- glyQS: enables, ISS
